pneumothorax
Xenopus laevis, Alliance of Genome Resources disease annotations

A pleural disease that is characterized as an abnormal collection of air in the pleural space between the lung and the chest wall.

Identifier: DOID:1673
Synonyms: pressure pneumothorax; spontaneous pneumothorax; tension pneumothorax
Parent terms: is a pleural disease
Child terms with annotated genes: primary spontaneous pneumothorax (1)
Evidence codes: IEA electronic annotation

Associated genes (2):
- hmox1.L (heme oxygenase 1 L homeolog): marker via orthology, IEA based on HMOX1 (Hsa)
- hmox1.S (heme oxygenase 1 S homeolog): marker via orthology, IEA based on HMOX1 (Hsa)

Further genes annotated to more specific terms (1):
- flcn.S (folliculin S homeolog)
